LINC02622
Homo sapiens, Enrichr library lncHUB lncRNA Co-Expression

Set type: genes whose expression correlates most with the named gene across public RNA-seq samples
Resource: https://amp.pharm.mssm.edu/lnchub/

Genes (100):
ADGRB2, AMTN, AP3B2, ARHGEF3, ARHGEF9, ARK2C, ASTN1, ATP6V1G2, BCAM, BEND6, BRSK1, BSN, BUB3, C1orf216, C1orf232, CADM3, CDC42EP4, CKAP5, CLDN9, CLIP3, CNKSR2, CPA4, CPT1C, CRB2, CXCL13,
DIRAS1, DLGAP1, DNAJC6, ERC2, ETV3L, FAM171B, FBXO2, FDCSP, FEZF2, GABRG2, GAS1, GGN, GPR137C, GPRIN1, GRID2, GRIN2A, HTR3B, ILDR2, ILF2, KCNA2, KCNMB2, KIF1A, KIF1B, KIF3C, KIFAP3,
LINGO1, LRRC4C, LSAMP, MAGEE1, MAP1A, MLLT11, MSANTD1, MSANTD3-TMEFF1, MSI1, MYT1L, NAP1L3, NUAK1, OLFM1, OLIG3, OR9G4, P2RX2, PAK5, PNMA2, PNMA8A, PNMA8C, PPP3R1, PRSS38, RASD2, SEPTIN3, SLC12A5,
SLC1A2, SLC9A6, SMIM13, SNAP91, SOX14, SPATA31F1, SPINT2, STX1B, SV2A, SV2B, SYN1, SYT11, TBCB, TMEFF1, TMOD2, TNPO2, TSPYL4, UNC13A, USP1, VANGL2, VSTM2B, WDR47, ZIC1, ZNF184, ZNF423
